autosomal dominant hypocalcemia 2
Xenopus laevis, Alliance of Genome Resources disease annotations

An autosomal dominant hypocalcemia that has material basis in heterozygous mutation in the G protein subunit alpha 11 gene (GNA11) on chromosome 19p13.

Identifier: DOID:0090108
Synonyms: HYPOC2
Parent terms: is a autosomal dominant hypocalcemia
Evidence codes: IEA electronic annotation

Associated genes (2):
- gna11.L (guanine nucleotide binding protein (G protein), alpha 11 (Gq class) L homeolog): implicated via orthology, IEA based on GNA11 (Hsa)
- gna11.S (guanine nucleotide binding protein (G protein), alpha 11 (Gq class) S homeolog): implicated via orthology, IEA based on GNA11 (Hsa)
